ATR-ATRIP complex
Rattus norvegicus, Gene Ontology annotations

A protein complex that contains the protein kinase ATR and ATR-interacting protein (ATRIP) and binds single-stranded DNA; ssDNA binding affinity is increased in the presence of replication protein A.

Identifier: GO:0070310
Parent terms: is a nuclear protein-containing complex
Aspect: cellular component
Evidence codes: IEA electronic annotation; ISO sequence orthology

Genes annotated directly (2):
- Atr (ATR checkpoint kinase): part of, IEA; ISO
- Atrip (ATR interacting protein): part of, IEA
